Gene list: glial cell migration (GO:0008347)
Species: Danio rerio
Database: FishEnrichr library GO Biological Process GeneRIF Predicted zscore
Set type: genes predicted for the term from their co-expression with genes already linked to it

Genes (93):
- actn2b (actinin, alpha 2b)
- adgra2 (adhesion G protein-coupled receptor A2)
- akt2 (AKT serine/threonine kinase 2)
- amotl2a (angiomotin like 2a)
- bmp10 (bone morphogenetic protein 10)
- ccdc80 (coiled-coil domain containing 80)
- cdh2 (cadherin 2, type 1, N-cadherin (neuronal))
- cdh5 (cadherin 5)
- chd8 (chromodomain helicase DNA binding protein 8)
- col12a1a (collagen, type XII, alpha 1a)
- col12a1b (collagen, type XII, alpha 1b)
- csf3a (colony stimulating factor 3 (granulocyte) a)
- ctnna1 (catenin alpha 1)
- ctsba (cathepsin Ba)
- ctsk (cathepsin K)
- dusp6 (dual specificity phosphatase 6)
- elovl4b (ELOVL fatty acid elongase 4b)
- eng (endoglin)
- enpp1 (ectonucleotide pyrophosphatase/phosphodiesterase 1)
- ep300a (EP300 lysine acetyltransferase a)
- erbb2 (erb-b2 receptor tyrosine kinase 2)
- fermt2 (FERM domain containing kindlin 2)
- fn1a (fibronectin 1a)
- fn1b (fibronectin 1b)
- fzd2 (frizzled class receptor 2)
- gata5 (GATA binding protein 5)
- gatd3l (glutamine amidotransferase class 1 domain containing 3, like)
- gna12a (G protein subunit alpha 12a)
- grna (granulin a)
- guca1ab.1 (guanylate cyclase activator 1Ab.1)
- havcr1 (hepatitis A virus cellular receptor 1)
- heg1 (heart development protein with EGF like domains 1)
- hmcn2 (hemicentin 2)
- hs3st3l (heparan sulfate (glucosamine) 3-O-sulfotransferase 3-like)
- hspb7 (heat shock protein family B (small) member 7)
- hspg2 (heparan sulfate proteoglycan 2)
- igf2b (insulin like growth factor 2b)
- il6st (interleukin 6 cytokine family signal transduce)
- inhbb (inhibin subunit beta B)
- inppl1a (inositol polyphosphate phosphatase like 1a)
- inppl1b (inositol polyphosphate phosphatase-like 1b)
- ippk (inositol-pentakisphosphate 2-kinase)
- itga5 (integrin subunit alpha 5)
- jam3b (junctional adhesion molecule 3b)
- kcnh6a (potassium voltage-gated channel subfamily H member 6a)
- kdm6ba (lysine demethylase 6Ba)
- kdm7aa (lysine demethylase 7A a)
- kdr (kinase insert domain receptor (a type III receptor tyrosine kinase))
- kmt2a (lysine methyltransferase 2A)
- lrp5 (low density lipoprotein receptor-related protein 5)
- ltbp3 (latent transforming growth factor beta binding protein 3)
- lyn (LYN proto-oncogene, Src family tyrosine kinase)
- macf1a (microtubule actin crosslinking factor 1a)
- mafba (MAF bZIP transcription factor Ba)
- mcamb (melanoma cell adhesion molecule b)
- mdka (midkine a)
- mical2a (microtubule associated monooxygenase, calponin and LIM domain containing 2a)
- mmp14b (matrix metallopeptidase 14b (membrane-inserted))
- mmp15a (matrix metallopeptidase 15a)
- msna (moesin a)
- myh10 (myosin, heavy chain 10, non-muscle)
- myh9a (myosin, heavy chain 9a, non-muscle)
- myo18ab (myosin XVIIIA b)
- myo1cb (myosin Ic, paralog b)
- myo1ea (myosin IEa)
- ndrg1b (N-myc downstream regulated 1b)
- notch1b (notch receptor 1b)
- npc1 (Niemann-Pick disease, type C1)
- nppa (natriuretic peptide A)
- nucleolin (nucleolin multifunctional protein)
- opn1lw1 (opsin 1 (cone pigments), long-wave-sensitive, 1)
- opn4.1 (opsin 4.1)
- pals1a (protein associated with LIN7 1, MAGUK p55 family member a)
- pdgfrb (platelet-derived growth factor receptor, beta polypeptide)
- piezo1 (piezo type mechanosensitive ion channel component 1 (Er blood group))
- pkd2 (polycystic kidney disease 2)
- plxnb2a.1 (plexin b2a, tandem duplicate 1)
- ppp2r3a (protein phosphatase 2, regulatory subunit B'', alpha)
- prdm5 (PR domain containing 5)
- prpf8 (pre-mRNA processing factor 8)
- rho (rhodopsin)
- scrib (scribble planar cell polarity protein)
- serpine1 (serpin peptidase inhibitor, clade E (nexin, plasminogen activator inhibitor type 1), member 1)
- stat3 (signal transducer and activator of transcription 3 (acute-phase response factor))
- tbx20 (T-box transcription factor 20)
- tgfb3 (transforming growth factor, beta 3)
- tnfrsf1a (tumor necrosis factor receptor superfamily, member 1a)
- tnnt2a (troponin T type 2a (cardiac))
- tpm4a (tropomyosin 4a)
- trpv1 (transient receptor potential cation channel, subfamily V, member 1)
- trpv4 (transient receptor potential cation channel, subfamily V, member 4)
- vclb (vinculin b)
- vgll4b (vestigial-like family member 4b)
